GO term: astrocyte end-foot
Species: Sus scrofa
Database: Gene Ontology annotations
Description: Terminal process of astrocyte abutting non-neuronal surfaces in the brain.
Identifier: GO:0097450
Synonyms: astrocyte endfoot
Parent terms: is a astrocyte projection
Aspect: cellular component
Evidence codes: IEA electronic annotation

Genes annotated directly: located in, IEA (5):
- ATP1B2 (ATPase Na+/K+ transporting subunit beta 2)
- CLCN2 (chloride voltage-gated channel 2)
- GFAP (glial fibrillary acidic protein)
- HEPACAM (hepatic and glial cell adhesion molecule)
- MLC1 (modulator of VRAC current 1)
